GO term: negative regulation of DNA endoreduplication
Species: Canis lupus familiaris
Database: Gene Ontology annotations
Description: Any process that stops, prevents, or reduces the frequency, rate or extent of DNA endoreduplication.
Identifier: GO:0032876
Synonyms: down regulation of DNA endoreduplication; down-regulation of DNA endoreduplication; downregulation of DNA endoreduplication; negative regulation of DNA endoreplication; negative regulation of DNA re-duplication
Parent terms: is a negative regulation of cell cycle process; is a regulation of DNA endoreduplication; is a negative regulation of DNA-templated DNA replication
Regulates: negatively regulates DNA endoreduplication
Aspect: biological process
Evidence codes: IEA electronic annotation

Genes annotated directly (1):
- FBXO5 (F-box protein 5): involved in, IEA
